Phenotype: abnormal heterochromatin assembly
Species: Schizosaccharomyces pombe
Database: PomBase single-locus phenotype annotations
Description: A cellular process phenotype observed in the vegetative growth phase of the life cycle in which heterochromatin assembly is abnormal. Heterochromatin assembly is the assembly of chromatin into a compact and highly condensed form that is often, but not always, transcriptionally silent.
Identifier: FYPO:0003044
Synonyms: abnormal heterochromatin assembly during vegetative growth; abnormal heterochromatin formation
Parent terms: is a abnormal chromatin organization during vegetative growth
Child terms with annotated genes: abnormal heterochromatin assembly at centromere outer repeat during vegetative growth (10); decreased spatial extent of heterochromatin assembly (8); increased heterochromatin assembly (14)

Genes whose perturbation gives this phenotype (4):
- rbm10 (RNA-binding protein): rbm10delta (deletion, reporter gene assay) PMID:33468217
- mcl1 (DNA polymerase alpha accessory factor Mcl1): mcl1-2 (partial_amino_acid_deletion, Not assayed or wild type, Chromatin immunoprecipitation experiment) PMID:38285941; mcl1-3 (fusion_or_chimera, Not assayed or wild type, reporter gene assay) PMID:38285941; mcl1-3 (fusion_or_chimera, Not assayed or wild type, Chromatin immunoprecipitation experiment) PMID:38285941
- tls1 (splicing factor Tls1): tls1delta (deletion, Chromatin immunoprecipitation experiment) PMID:25245948; tls1delta (deletion, reporter gene assay) PMID:25245948
- mcm2 (MCM DNA helicase complex subunit Mcm2): mcm2-1 (amino_acid_mutation, Not assayed or wild type, Chromatin immunoprecipitation experiment) PMID:38285941; mcm2-2 (amino_acid_mutation, Not assayed or wild type, Chromatin immunoprecipitation experiment) PMID:38285941

Further genes annotated to more specific terms (28):
- tas3 (RITS complex subunit 3)
- cdc73 (Cdc73 family RNA polymerase II accessory factor)
- mot2 (CCR4-Not complex subunit Mot2)
- hht2 (histone H3 h3.2)
- ccp1 (CENP-A histone disassembly chaperone Ccp1)
- tpr1 (RNA polymerase II-associated Paf1 complex subunit Tpr1)
- lsd1 (histone demethylase SWIRM1)
- clr4 (histone lysine H3-K9 methyltransferase (Suv39) Clr4)
- hht1 (histone H3 h3.1)
- rik1 (CLRC ubiquitin ligase complex WD repeat protein Rik1)
- rpt4 (proteasome regulatory subunit Rpt4)
- epe1 (Jmjc domain-containing protein Epe1)
- paf1 (RNA polymerase II-associated Paf1 complex protein)
- cpn1 (caprin)
- bdf2 (bromodomain-containing protein)
- hht3 (histone H3 h3.3)
- leo1 (RNA polymerase II-associated Paf1 complex protein Leo1)
- mst2 (histone acetyltransferase Mst2)
- caf1 (CCR4-NOT core DEDD family RNase subunit Caf1)
- pob3 (histone H2A-H2B chaperone, FACT complex subunit Pob3)
- swi6 (heterochromatin (HP1) family chromodomain protein Swi6)
- clr3 (class 2 histone deacetylase Clr3)
- tri1 (CAF1 family ribonuclease)
- prp16 (ATP-dependent RNA helicase Prp16)
- mkt1 (post-transcriptional RNA stability regulator Mkt1)
- rrp6 (exosome 3'-5' exoribonuclease subunit Rrp6)
- ago1 (argonaute)
- spt16 (histone H2A-H2B chaperone, FACT complex subunit Spt16)
